Organism: Macaca mulatta
Source: Gene Ontology annotations
Aspect: molecular function
Evidence codes: IBA biological aspect of ancestor; IEA electronic annotation

Genes annotated directly (4):
- POFUT4 (protein O-fucosyltransferase 4): enables, IEA
- POFUT2 (protein O-fucosyltransferase 2): enables, IBA; IEA
- POFUT1 (protein O-fucosyltransferase 1): enables, IEA; IBA
- POFUT3 (protein O-fucosyltransferase 3): enables, IEA

GO term: peptide-O-fucosyltransferase activity
Catalysis of the transfer of an alpha-L-fucosyl residue from GDP-beta-L-fucose to the serine hydroxy group of a protein acceptor.
Identifier: GO:0046922
Parent terms: is a fucosyltransferase activity; is a catalytic activity, acting on a protein
